SCML4 (Homo sapiens): relations recorded in curated interaction databases

SCML4 interacts with CLIC3 (IntAct/BioGRID) [PMID 32296183]; FBXO11 (IntAct/BioGRID) [PMID 26186194, 28514442, 33961781]; KDM5C (IntAct/BioGRID) [PMID 26186194, 28514442, 33961781]; RIPOR3 (IntAct/BioGRID) [PMID 32296183]; UBR1 (IntAct/BioGRID) [PMID 26186194, 28514442, 33961781].